Organism: Homo sapiens
Source: Enrichr library Rummagene transcription factors
Set type: gene sets mined from supplementary tables of open-access papers
Resource: https://rummagene.com/

Genes (173):
A1CF ABCA1 ABCA6 ABCB11 ABCB4 ABCG2 ABCG8 ACAN ACO1 ADAMTS10 ADAMTS17 ADAMTS3 AGER ALAS2 ALB ALOX15 ANGPTL3 ANGPTL4 ANGPTL8 ANK1 ANO5 ANTXR1 APOA1 APOB APOC3
ASGR1 ATR B4GALNT3 BAK1 C2CD4A CA1 CASR CAVIN2 CD36 CEBPE CLDN10 CNNM4 COL6A1 CSF3R CUBN CXCL1 CXCL2 CXCL3 CXCR4 CYP24A1 DCT DGKD DHCR7 EGLN1 EGLN2
EIF2AK1 ELOVL7 ERCC4 EXOC3L4 FBN1 FCGRT FER FES FLT3 GC GCK GCM2 GFI1B GHSR GMPR GP1BA GP1BB GPT HAL HK1 HMCN1 HMGA2 HNF1A HNF4A IFRD2
IGF1R IGF2BP2 IHH IL17RA IL33 INSC IQGAP2 IRS1 ITGA2B JAK2 KALRN KLHDC7B LCORL LDLR LIPC LIPG LPL LRP2 LRP5 LY75 LY75-CD302 MAP3K15 MARCHF8 MC1R MC4R
MEGF6 MEPE MFRP MITF MPO NHERF1 NPC1L1 NPR3 OCA2 PAPPA PAPPA2 PCSK9 PDE3B PEAR1 PFKL PFKM PIEZO1 PLCD1 PLD1 PPARG PRSS56 PTPRH PTPRJ R3HDM4 RASA3
RPL3L RUNX1 S1PR4 SCARB1 SH2B3 SIGLEC1 SIGLEC24P SIGLECL1 SLC12A7 SLC22A2 SLC30A8 SLC34A1 SLC34A3 SLC45A2 SLC47A1 SLC47A2 SLC4A1 SLCO1B1 SLCO1B3 SLCO1B7 SLFN14 SMAD6 SPTA1 SPTB SSTR5
SVEP1 SYNJ2 TBC1D2B TERT TET2 TFR2 TFRC TG THBS4 THPO TMPRSS6 TNFRSF13B TPCN2 TPM4 TTN TUBB1 TYR TYRP1 UGGT2 UGT1A1 WNT1 ZFAT ZNF12

Gene list: PMC8596853-41586 2021 4103 MOESM4 ESM.xlsx-ST18-Unnamed 5 ST18
Study: PMC8596853
